GPX4 (Homo sapiens): relations recorded in curated interaction databases

GPX4 interacts with AKR1B1 (BioGRID) [PMID 26344197]; ALDOA (BioGRID) [PMID 26344197]; ALDOC (BioGRID) [PMID 26344197]; ATP5F1A (BioGRID) [PMID 35831314]; BIRC5 (DIP) [PMID 27389535]; CACFD1 (BioGRID) [PMID 33961781]; CDA (BioGRID) [PMID 33961781]; CEP170 (IntAct/BioGRID) [PMID 26638075]; CLPP (DIP) [PMID 27389535]; COIL (BioGRID) [PMID 34079125]; COQ7 (DIP) [PMID 27389535]; CST1 (BioGRID) [PMID 36369321]; CST6 (BioGRID) [PMID 33961781]; CUL3 (BioGRID) [PMID 35563538]; CYB561 (BioGRID) [PMID 33961781]; DIABLO (BioGRID) [PMID 33961781]; DNAJC19 (DIP) [PMID 27389535]; DUT (BioGRID) [PMID 26344197]; ENO1 (BioGRID) [PMID 26344197]; ENO2 (BioGRID) [PMID 26344197]; ENO3 (BioGRID) [PMID 26344197]; ERO1B (BioGRID) [PMID 26344197]; ETFA (BioGRID) [PMID 26344197]; ETFB (BioGRID) [PMID 26344197]; EYA4 (BioGRID) [PMID 28675297].
GPX4 interacts with EZR (BioGRID) [PMID 26344197]; FKBP1A (BioGRID) [PMID 26344197]; FKBP2 (BioGRID) [PMID 26344197]; G3BP1 (IntAct) [PMID 34901782]; GLRX2 (BioGRID) [PMID 26344197]; GPA33 (BioGRID) [PMID 33961781]; GSTO2 (IntAct/BioGRID) [PMID 28514442]; H3C1 (BioGRID) [PMID 36089195]; H3C10 (BioGRID) [PMID 36089195]; H3C11 (BioGRID) [PMID 36089195]; H3C12 (BioGRID) [PMID 36089195]; H3C2 (BioGRID) [PMID 36089195]; H3C3 (BioGRID) [PMID 36089195]; H3C4 (BioGRID) [PMID 36089195]; H3C6 (BioGRID) [PMID 36089195]; H3C7 (BioGRID) [PMID 36089195]; H3C8 (BioGRID) [PMID 36089195]; HINT1 (BioGRID) [PMID 26344197]; HNRNPA0 (BioGRID) [PMID 35831314]; HSCB (IntAct/BioGRID) [PMID 28380382]; HSD17B10 (BioGRID) [PMID 26344197]; HSPE1 (BioGRID) [PMID 26344197]; IL18 (BioGRID) [PMID 33961781]; IMPA2 (BioGRID) [PMID 26344197]; JUN (IntAct) [PMID 25609649].
GPX4 interacts with KIF23 (BioGRID) [PMID 31586073]; LHFPL4 (BioGRID) [PMID 33961781]; MAPK13 (IntAct/BioGRID) [PMID 21988832]; MAPT (IntAct) [PMID 35063084]; ME1 (BioGRID) [PMID 26344197]; MTMR14 (BioGRID) [PMID 28675297]; NSUN4 (DIP) [PMID 27389535]; NUTF2 (BioGRID) [PMID 26344197]; OMP (BioGRID) [PMID 33961781]; OTUB1 (IntAct/BioGRID) [PMID 26752685, 36369321]; OTUD5 (IntAct/BioGRID) [PMID 19615732]; PARK7 (BioGRID) [PMID 18626009]; PGAM4 (BioGRID) [PMID 26344197]; PIN1 (BioGRID) [PMID 26344197]; PLEKHA4 (BioGRID) [PMID 31091453]; PLOD1 (BioGRID) [PMID 35831314]; PLOD2 (BioGRID) [PMID 35831314]; POLR1G (BioGRID) [PMID 34079125]; PPIB (IntAct/BioGRID) [PMID 30021884]; PPIF (BioGRID) [PMID 26344197]; PRDX2 (BioGRID) [PMID 26344197]; PRDX6 (BioGRID) [PMID 21988832, 26344197]; PRKN (BioGRID) [PMID 35987950]; PTCD1 (DIP) [PMID 27389535]; PTPN11 (BioGRID) [PMID 35831314].
GPX4 interacts with PTPN12 (BioGRID) [PMID 28675297]; RAB11B (DIP) [PMID 27389535]; RAB35 (BioGRID) [PMID 35831314]; RIGI (BioGRID) [PMID 32513696]; RNF31 (BioGRID) [PMID 36279464]; RPE (BioGRID) [PMID 33961781]; SHARPIN (BioGRID) [PMID 36279464]; SNRNP48 (BioGRID) [PMID 34133714]; SOD1 (BioGRID) [PMID 26344197]; SOD2 (BioGRID) [PMID 26344197]; STIP1 (BioGRID) [PMID 26344197]; TAGLN (BioGRID) [PMID 26344197]; TAGLN2 (BioGRID) [PMID 26344197]; TKT (BioGRID) [PMID 26344197]; TRIM25 (BioGRID) [PMID 29117863]; TRIM59 (BioGRID) [PMID 36417114]; TRIM67 (BioGRID) [PMID 36215168]; UBE2M (BioGRID) [PMID 28581483]; UCHL3 (BioGRID) [PMID 26344197]; VCY (BioGRID) [PMID 33961781]; VCY1B (BioGRID) [PMID 33961781]; VDAC1 (BioGRID) [PMID 26344197]; VDAC2 (BioGRID) [PMID 26344197]; ZP2 (IntAct) [PMID 23355646]; ZP3 (IntAct) [PMID 23355646].
GPX4 interacts with ZP4 (IntAct) [PMID 23355646].